# mmu-miR-3072-3p

Organism: Mus musculus
Source: Enrichr library miRTarBase 2017
Set type: experimentally supported targets of a microRNA
Resource: http://mirtarbase.mbc.nctu.edu.tw/

Genes (19):
- Agl (amylo-1,6-glucosidase, 4-alpha-glucanotransferase)
- Arhgap23 (Rho GTPase activating protein 23)
- Bcam (basal cell adhesion molecule)
- Bmp6 (bone morphogenetic protein 6)
- C2ORF68
- Chic1 (cysteine-rich hydrophobic domain 1)
- Cry2 (cryptochrome circadian regulator 2)
- Lats1 (large tumor suppressor)
- Myl6b (myosin, light polypeptide 6B)
- Nf2 (neurofibromin 2)
- Nol3 (nucleolar protein 3 (apoptosis repressor with CARD domain))
- Pbld1 (phenazine biosynthesis-like protein domain containing 1)
- Ppm1k (protein phosphatase 1K (PP2C domain containing))
- Rala (Ras like proto-oncogene A)
- Rnf152 (ring finger protein 152)
- Septin9 (septin 9)
- Ssr1 (signal sequence receptor, alpha)
- Tbc1d24 (TBC1 domain family, member 24)
- Wnt2b (wingless-type MMTV integration siteWNT)
